Disease: X-Linked Thrombocytopenia, with or without Dyserythropoietic Anemia
Species: Rattus norvegicus
Database: Rat Genome Database disease ontology annotations
Identifier: DOID:9003890
Synonyms: GATA1-related cytopenia; Gata1-Related X-Linked Cytopenia; X-linked macrothrombocytopenia; XLTDA
Parent terms: is a X-linked monogenic disease; is a congenital dyserythropoietic anemia; is a thrombocytopenia
Evidence codes: ISO sequence orthology

Genes annotated directly (2):
- Zrsr2 (zinc finger (CCCH type), RNA binding motif and serine/arginine rich 2): ISO PMID:28942350
- Gata1 (GATA binding protein 1): ISO from OMIM; ISO from ClinVar PMID:10700180; ISO PMID:10700180; 2 more
